microRNA set: bronchial epithelium specific
Species: Homo sapiens
Database: miEAA, isomiRdb Tissue specific mature

microRNAs (13):
- hsa-miR-34b-3p
- hsa-miR-200c-3p
- hsa-miR-34c-3p
- hsa-miR-34b-5p
- hsa-miR-449a
- hsa-miR-449c-5p
- hsa-miR-449b-5p
- hsa-miR-200b-5p
- hsa-miR-190b-5p
- hsa-miR-92b-3p
- hsa-miR-200b-3p
- hsa-miR-26a-5p
- hsa-miR-34c-5p
